# reduced AMPA-mediated synaptic currents

Organism: Mus musculus
Source: Mouse Genome Informatics, Mammalian Phenotype annotations of single-gene genotypes

reduction in the measured amplitude, current density or duration of response to stimulation of AMPA receptors

Genes whose perturbation gives this phenotype (10):
- Cacng2 (calcium channel, voltage-dependent, gamma subunit 2): Cacng2<stg>/Cacng2<stg> PMID:18923036; Cacng2<tm1.1Mwa>/Cacng2<tm1.1Mwa> PMID:20529126
- Dlg4 (discs large MAGUK scaffold protein 4): Dlg4<tm1.1Tdoi>/Dlg4<tm1.1Tdoi> PMID:23268962
- Gria1 (glutamate receptor, ionotropic, AMPA1 (alpha 1)): Gria1<tm1Rsp>/Gria1<tm1Rsp> PMID:15541312; Gria1<tm1Rsp>/Gria1<tm1Rsp> PMID:10364547
- Grin1 (glutamate receptor, ionotropic, NMDA1 (zeta 1)): Grin1<tm1.1Ese>/Grin1<tm1.1Ese> PMID:19776282
- Kalrn (kalirin, RhoGEF kinase): Kalrn<tm1Ppen>/Kalrn<tm1Ppen> PMID:19625617
- Mapk8ip2 (mitogen-activated protein kinase 8 interacting protein 2): Mapk8ip2<tm1.1Gol>/Mapk8ip2<tm1.1Gol> PMID:21048139
- Nlgn3 (neuroligin 3): Nlgn3<tm3.1Sud>/Nlgn3<tm3.1Sud> PMID:21642956
- Rps6ka3 (ribosomal protein S6 kinase A3): Rps6ka3<tm1.1Kry>/Rps6ka3<tm1.1Kry> PMID:23742761
- Shisa7 (shisa family member 7): Shisa7<tm1.2Sasp>/Shisa7<tm1.2Sasp> PMID:29199957
- Shisa9 (shisa family member 9): Shisa9<tm1Mony>/Shisa9<tm1Mony> PMID:29343769

Identifier: MP:0011003
Parent terms: is a abnormal AMPA-mediated synaptic currents
